# Transient neonatal diabetes mellitus ORPHA:99886

Organism: Homo sapiens
Source: Enrichr library Orphanet Augmented 2021
Set type: genes associated with a disease
Resource: http://www.orphadata.org/

Genes (105):
ABCC8, ACTL6B, ACTN2, ADCY5, ADCYAP1R1, ADGRA1, ADGRB1, ARHGAP44, ARHGDIG, ATP1A2, ATP1B2, BSN, CACNA1B, CACNA2D2, CALY, CAMK2B, CAMKV, CCKBR, CDH22, CELF3, CHD5, CHGA, CHGB, CLVS2, CNTFR,
CPLX2, CRHR1, CTNNA3, CTNND2, DLGAP3, DSCAML1, DUSP26, ELAVL4, FXYD6, GABRD, GAD2, GRIK5, HAPLN2, HHATL, HMGCLL1, HPCA, HRH3, HS6ST3, HYMAI, IGSF21, INSYN1, IQSEC3, JPH3, KCNA5, KCNC1,
KCNH2, KCNJ11, KCNQ2, KCNT1, KIF1A, KIF5A, LINGO1, LRRTM1, LRRTM3, MAPK4, MAPK8IP2, MAPT, MMD2, NRXN1, NRXN2, NSG2, PABPC1L2B, PCDH8, PDIA2, PGBD5, PLAGL1, PPP1R1A, PTPN5, RAB3C, RBFOX1,
RGS11, RIMS4, SCN3B, SCRT1, SEZ6L, SGSM1, SH3GL2, SHISA6, SLC8A2, SMIM10L2A, SNAP91, SNCB, SPTBN4, ST8SIA3, SULT4A1, SYN1, SYN2, SYP, SYT13, SYT4, TCEAL5, TCEAL6, TMEM179, TMEM63C, UBE2QL1,
UNC79, WNK2, WSCD2, ZDHHC22, ZFP57
